Phenotype: septated spheroid vegetative cell
Species: Schizosaccharomyces pombe
Database: PomBase single-locus phenotype annotations
Description: A cell morphology phenotype observed in the vegetative growth phase of the life cycle in which a cell is shaped in the form of a spheroid and has one or more septa.
Identifier: FYPO:0005149
Synonyms: septated rounded vegetative cell
Parent terms: is a spheroid vegetative cell; is a septated vegetative cell
Child terms with annotated genes: swollen septated spheroid vegetative cell (5); normal volume septated spheroid vegetative cell (1)

Genes whose perturbation gives this phenotype (1):
- bgs4 (cell wall and secondary septum 1,6 branched 1,3-beta-glucan synthase catalytic subunit Bgs4): pbr1-6 (amino_acid_mutation, Not assayed or wild type, microscopy) PMID:21115488

Further genes annotated to more specific terms (6):
orb6, trs120, paa1, rga1, ero12, mor2
